D-xylose transmembrane transporter activity
Arabidopsis thaliana, Gene Ontology annotations

Enables the transfer of D-xylose from one side of a membrane to the other. D-xylose (the naturally occurring enantiomer is always D-) is a constituent of plant polysaccharides.

Identifier: GO:0015148
Parent terms: is a pentose transmembrane transporter activity
Aspect: molecular function
Evidence codes: IDA direct assay

Genes annotated directly (1):
- PMT5 (polyol/monosaccharide transporter 5): enables, IDA PMID:15598803
